# RNA import into mitochondrion (GO:0035927)

Organism: Homo sapiens
Source: miEAA, GO Annotations indirect mature

microRNAs (30):
hsa-miR-4781-3p hsa-miR-4726-3p hsa-miR-6838-3p hsa-miR-3652 hsa-miR-7977 hsa-miR-6741-3p hsa-miR-1307-3p hsa-miR-6501-5p hsa-miR-6764-5p hsa-miR-4284 hsa-miR-484 hsa-miR-6893-3p hsa-miR-136-5p hsa-miR-3155a hsa-miR-4638-5p hsa-miR-4772-3p hsa-miR-6890-3p hsa-miR-4430 hsa-miR-652-3p hsa-miR-6722-5p hsa-miR-31-3p hsa-miR-370-3p hsa-miR-3135b hsa-miR-1915-3p hsa-miR-6840-3p
hsa-miR-4423-5p hsa-miR-744-3p hsa-miR-155-5p hsa-miR-1304-3p hsa-miR-3155b
